Trefoil factor-1 (TFF1)
Therapeutic Target Database, clinical trial target

Gene: TFF1
Synonyms: hP1.A; Trefoil factor 1; Protein pS2; Polypeptide P1.A; PS2; PNR-2; Breast cancer estrogen-inducible protein; BCEI
Function: May inhibit the growth of calcium oxalate crystals in urine. Stabilizer of the mucous gel overlying the gastrointestinal mucosa that provides a physical barrier against various noxious agents.

Drugs by highest clinical status
Phase 2/3: AG-013 (modulator)
